# intracellular phosphate ion homeostasis

Organism: Sus scrofa
Source: Gene Ontology annotations
Aspect: biological process
Evidence codes: IBA biological aspect of ancestor; IEA electronic annotation

A homeostatic process involved in the maintenance of a steady state level of phosphate ions within a cell.

Genes annotated directly (6):
- ENPP1 (ectonucleotide pyrophosphatase/phosphodiesterase 1): involved in, IEA
- GCM2 (glial cells missing transcription factor 2): involved in, IEA
- SLC34A1 (solute carrier family 34 member 1): involved in, IBA
- SLC34A2 (solute carrier family 34 member 2): involved in, IBA; IEA
- SLC34A3 (solute carrier family 34 member 3): involved in, IBA; IEA
- XPR1 (xenotropic and polytropic retrovirus receptor 1): involved in, IBA; IEA

Identifier: GO:0030643
Synonyms: cellular phosphate ion homeostasis; intracellular Pi homeostasis
Parent terms: is a phosphate ion homeostasis; is a intracellular chemical homeostasis
